Organism: Mus musculus
Source: MSigDB 2026.2.Mm, Mammalian Phenotype Ontology

Members (6):
- Asah1 (N-acylsphingosine amidohydrolase 1)
- Cabin1 (calcineurin binding protein 1)
- Selenov (selenoprotein V)
- Siglece (sialic acid binding Ig-like lectin E)
- Sting1 (stimulator of interferon response cGAMP interactor 1)
- Tmem268 (transmembrane protein 268)

Gene set: MP_INCREASED_CIRCULATING_CCL2_LEVEL
increase in the blood of the level of CCL2 protein, a chemokine that is involved in leukocyte chemotaxis and migration
Exact source: MP:0014902
